SIFALIMUMAB
Homo sapiens, DGIdb

Targets (15):
- IFNAR1 (interferon alpha and beta receptor subunit 1): TdgClinicalTrial
- IFNA6 (interferon alpha 6): inhibitor; ChEMBL
- IFNA16 (interferon alpha 16): inhibitor; ChEMBL
- IFNA7 (interferon alpha 7): inhibitor; ChEMBL
- IFNA1 (interferon alpha 1): inhibitor; ChEMBL
- IFNA8 (interferon alpha 8): inhibitor; ChEMBL
- IFNA14 (interferon alpha 14): inhibitor; ChEMBL
- IFNA4 (interferon alpha 4): inhibitor; ChEMBL
- IFNA2 (interferon alpha 2): inhibitor; ChEMBL
- IFNA13 (interferon alpha 13): inhibitor; ChEMBL
- IFNA17 (interferon alpha 17): inhibitor; ChEMBL
- IFNA5 (interferon alpha 5): inhibitor; ChEMBL
- IFNA21 (interferon alpha 21): inhibitor; ChEMBL
- IFNA10 (interferon alpha 10): inhibitor; ChEMBL
- IFNAR2 (interferon alpha and beta receptor subunit 2): TTD
